Organism: Bos taurus
Source: Gene Ontology annotations
Aspect: biological process
Evidence codes: IEA electronic annotation; IMP mutant phenotype

Genes annotated directly (1):
- GRK2 (G protein-coupled receptor kinase 2): involved in, IMP PMID:7761854; IEA

GO term: negative regulation of the force of heart contraction by chemical signal
Any process which decreases the force of heart muscle contraction mediated by chemical signaling, hormonal, autocrine or paracrine.
Identifier: GO:0003108
Parent terms: is a regulation of the force of heart contraction by chemical signal; is a negative regulation of heart contraction
